MP_RETARDED_HAIR_GROWTH
Mus musculus, MSigDB 2026.2.Mm, Mammalian Phenotype Ontology

slow growth of the hair, appears at normal time

Exact source: MP:0000424

Members (10):
Bmal1 Acd Ikbkg Sox18 Pkp3 Rora Inhba Lpin1 Lipi Oat
